Set: PMC2667897__F1
Species: Homo sapiens
Database: Harmonizome dataset PFOCR Pathway Figure Associations 2024
Description: TGFB superfamily signaling: notes from the desert (Pathway Figure Optical Character Recognition, )
Study: PMC2667897
Link: https://pfocr.wikipathways.org/figures/PMC2667897__F1.html
Set type: pathway
Association: protein-pathway associations extracted from figures in published literature
Measurement: association by literature curation

Genes (9):
- EGF (epidermal growth factor)
- GLI1 (GLI family zinc finger 1)
- GLI2 (GLI family zinc finger 2)
- GRB2 (growth factor receptor bound protein 2)
- NUP214 (nucleoporin 214)
- PPM1A (protein phosphatase, Mg2+/Mn2+ dependent 1A)
- SKI (SKI proto-oncogene)
- SMURF1 (SMAD specific E3 ubiquitin protein ligase 1)
- SRC (SRC proto-oncogene, non-receptor tyrosine kinase)
